EBV-induced G-protein coupled receptor 2 (GPR183)
Therapeutic Target Database, literature-reported target

Gene: GPR183
Synonyms: hEBI2; G-protein coupled receptor 183; Epstein-Barr virus-induced G-protein coupled receptor 2; EBI2
Function: G-protein coupled receptor expressed in lymphocytes that acts as a chemotactic receptor for B-cells, T-cells, splenic dendritic cells, monocytes/macrophages and astrocytes (By similarity). Receptor for oxysterol 7-alpha,25-dihydroxycholesterol (7-alpha,25-OHC) and other related oxysterols. Mediates cell positioning and movement of a number of cells by binding the 7-alpha,25-OHC ligand that forms a chemotactic gradient (By similarity). Binding of 7-alpha,25-OHC mediates the correct localization of B-cells during humoral immune responses (By similarity). Guides B-cell movement along the B-cell zone-T-cell zone boundary and later to interfollicular and outer follicular regions (By similarity). Its specific expression during B-cell maturation helps position B-cells appropriately for mounting T-dependent antibody responses (By similarity). Collaborates with CXCR5 to mediate B-cell migration; probably by forming a heterodimer with CXCR5 that affects the interaction between of CXCL13 and CXCR5. Also acts as a chemotactic receptor for some T-cells upon binding to 7-alpha,25-OHC ligand (By similarity). Promotes follicular helper T (Tfh) cells differentiation by positioning activated T-cells at the follicle-T-zone interface, promoting contact of newly activated CD4 T-cells with activated dendritic cells and exposing them to Tfh-cell-promoting inducible costimulator (ICOS) ligand (By similarity). Expression in splenic dendritic cells is required for their homeostasis, localization and ability to induce B- and T-cell responses: GPR183 acts as a chemotactic receptor in dendritic cells that mediates the accumulation of CD4(+) dendritic cells in bridging channels (By similarity). Regulates migration of astrocytes and is involved in communication between astrocytes and macrophages. Promotes osteoclast precursor migration to bone surfaces (By similarity). Signals constitutively through G(i)-alpha, but not G(s)-alpha or G(q)-alpha. Signals constitutively also via MAPK1/3 (ERK1/2) (By similarity).

Drugs by highest clinical status
Investigative: 7alpha,25-dihydroxycholesterol (agonist); 7alpha,27-dihydroxycholesterol (agonist); 7beta-hydroxycholesterol (agonist); 7beta, 27-dihydroxycholesterol (agonist); 7alpha-hydroxycholesterol (agonist); 7beta, 25-dihydroxycholesterol (agonist); 25-hydroxycholesterol (agonist); 27-hydroxycholesterol (agonist)
